Disease: Fibrillary Astrocytoma
Species: Homo sapiens
Database: DisGeNET, curated associations
UMLS: C0334582
Class: Neoplastic Process

Associated genes (26):
- IDH2 (isocitrate dehydrogenase (NADP(+)) 2): score 0.32; ORPHANET; 6 papers
- BRAF (B-Raf proto-oncogene, serine/threonine kinase): score 0.31; CTD; 1 papers
- ACVR1 (activin A receptor type 1): score 0.30; CTD; 1 papers
- AR (androgen receptor): score 0.30; CTD; 1 papers
- ESR1 (estrogen receptor 1): score 0.30; CTD; 1 papers
- ESR2 (estrogen receptor 2): score 0.30; CTD; 1 papers
- FGFR1 (fibroblast growth factor receptor 1): score 0.30; CTD; 1 papers
- HGF (hepatocyte growth factor): score 0.30; CTD; 1 papers
- HIF1A (hypoxia inducible factor 1 subunit alpha): score 0.30; CTD; 1 papers
- KRAS (KRas proto-oncogene, GTPase): score 0.30; CTD; 1 papers
- MET (MET proto-oncogene, receptor tyrosine kinase): score 0.30; CTD; 1 papers
- MMP3 (matrix metallopeptidase 3): score 0.30; CTD; 1 papers
- MMP9 (matrix metallopeptidase 9): score 0.30; CTD; 1 papers
- NF1 (neurofibromin 1): score 0.30; CTD; 2 papers
- NOTCH1 (notch receptor 1): score 0.30; CTD; 1 papers
- NOTCH2 (notch receptor 2): score 0.30; CTD; 1 papers
- NTRK2 (neurotrophic receptor tyrosine kinase 2): score 0.30; CTD; 1 papers
- PTPN11 (protein tyrosine phosphatase non-receptor type 11): score 0.30; CTD; 1 papers
- NCOA3 (nuclear receptor coactivator 3): score 0.30; CTD; 1 papers
- LATS1 (large tumor suppressor kinase 1): score 0.30; CTD; 1 papers
- NDRG1 (N-myc downstream regulated 1): score 0.30; CTD; 1 papers
- DLL3 (delta like canonical Notch ligand 3): score 0.30; CTD; 1 papers
- HEY1 (hes related family bHLH transcription factor with YRPW motif 1): score 0.30; CTD; 1 papers
- HEY2 (hes related family bHLH transcription factor with YRPW motif 2): score 0.30; CTD; 1 papers
- LATS2 (large tumor suppressor kinase 2): score 0.30; CTD; 1 papers
- KIAA1549 (KIAA1549): score 0.30; CTD; 1 papers
